GO term: positive regulation of primary miRNA processing
Species: Homo sapiens
Database: Gene Ontology annotations
Description: Any process that activates or increases the frequency, rate or extent of primary microRNA processing.
Identifier: GO:2000636
Synonyms: positive regulation of pri-miRNA processing; positive regulation of primary microRNA processing
Parent terms: is a positive regulation of miRNA processing; is a regulation of primary miRNA processing
Regulates: positively regulates primary miRNA processing
Aspect: biological process
Evidence codes: IDA direct assay

Genes annotated directly (2):
- BMP4 (bone morphogenetic protein 4): involved in, IDA (occurs in pulmonary artery; occurs in vascular associated smooth muscle cell; has input RNAcentral:URS00000AF93C_9606) PMID:18548003
- TGFB1 (transforming growth factor beta 1): involved in, IDA (occurs in pulmonary artery; occurs in vascular associated smooth muscle cell; has input RNAcentral:URS00000AF93C_9606) PMID:18548003
